Gene group: Depalmitoylases
Species: Homo sapiens
Database: HGNC gene groups
Description: References: PMID:28630138.
Identifier: HGNC group 1749

Members (6):
LYPLA1, PPT1, ABHD17C, ABHD17A, ABHD17B, LYPLA2
